Organism: Homo sapiens
Source: Enrichr library Jensen TISSUES
Set type: genes or proteins expressed in a tissue or cell type
Resource: http://tissues.jensenlab.org/

Genes (32):
ADARB1, ATL3, C21orf91, CBLIF, COPB1, GYS1, HMGN4, KDM5B, LCOR, MT-ATP6, MT-ATP8, MT-CO2, MT-CYB, MT-ND2, MT-ND3, MT-ND4, MT-ND4L, MT-ND5, MT-TD, PPAN, PPP1R17, STX10, SUPV3L1, TMBIM6, TMTC3,
TOR1B, UAP1, UQCR10, UQCRB, UQCRH, XYLB, ZNG1A

Gene set: Cob
